kinetics
Homo sapiens, Harmonizome dataset GeneRIF Biological Term Annotations

Set type: biological term
Association: gene-biological term associations from literature-supported statements describing functions of genes
Measurement: association by literature curation

Genes (391):
ABCC2, ABL1, ACE, ACE2, ACLY, ADIPOQ, ADRB2, ADSL, AGER, AGTR1, AHCY, AHR, AKR1B10, AKR1C2, ALB, ALG2, ALOX12, ALOX15, ANTXR2, AOX1, APC, APOA1, APOA5, APOB, APOBEC3G,
APOC1, APOC2, APOC3, APP, ARF1, ARHGEF11, ARHGEF12, AS3MT, ASIC1, ATF2, ATM, ATP2A1, ATP2B1, AXL, B2M, BAK1, BAX, BCHE, BCL2, BCR, BID, BIRC5, BMP2, BST2, BTK,
CABP1, CACNA1C, CACNA1D, CACNA1F, CACNB1, CALD1, CALM1, CASP3, CASP8, CBX4, CBX8, CCL2, CCND1, CCR5, CD14, CD34, CD4, CD83, CDC25C, CDC42, CDH2, CDKN1A, CENPF, CFTR, CHIA,
CHRNA3, CHRNA7, CHRNB3, CHRNB4, CHRNE, CIITA, CLDN2, CLPP, CLPX, CMBL, COBL, COL4A5, CPA2, CPM, CR2, CRBN, CRK, CRLF1, CRP, CRYAA, CRYAB, CSTB, CTNNB1, CUBN, CXCL10,
CXCL12, CXCL8, CXCR4, CYBA, CYGB, CYP1A2, CYP2A6, CYP2B6, CYP2C19, CYP2D6, CYP2E1, CYTH2, DIABLO, DLG2, DNM1L, DOC2A, DOC2B, DPP10, DPP4, DPP6, DSP, DYNC1H1, DYNLL1, EBF1, EBP,
EGF, EGFR, EIF4E, EIF4EBP2, ELN, EMD, EP300, EPO, ERAP1, ERBB3, ERBB4, ESR1, ESRRG, ETFA, F10, F2, F3, F7, F9, FAS, FASLG, FCER2, FCGR1A, FFAR4, FGF1,
FGFR1, FKBP10, FKBP1A, FKBP1B, FLT3LG, FN1, FOXG1, FOXP3, FPGS, FST, FSTL3, FTH1, FTO, FXYD1, FYN, G3BP1, G6PD, GABARAP, GABRA1, GBA1, GCG, GCK, GIT2, GJA8, GLA,
GLRA1, GNMT, GNPDA1, GRIA1, GRIA2, GRIK2, GSK3B, GSTA1, GSTA2, GSTO1, GUCA1A, GYS1, H2AX, HAMP, HCN2, HCN4, HCRTR1, HCRTR2, HIF1A, HLA-DPB1, HMGB1, HPSE, HRAS, HRH4, HSD17B2,
HSPB1, HSPD1, HTR3A, IAPP, ICAM1, IDE, IFIT1, IFIT2, IFNA2, IFNB1, IFNL3, IGFBP5, IKBKB, IL2, IL2RA, IL3, IL6, IL6R, INS, IQGAP1, ITGAL, ITGAM, ITGB2, KCNA1, KCNA5,
KCNB1, KCND3, KCNE1, KCNE2, KCNH2, KCNIP4, KCNJ11, KCNJ2, KCNMA1, KCNQ1, KITLG, KLHL1, KLK3, LCAT, LCK, LCT, LDHA, LDLR, LEP, LMNA, LPL, MAML1, MAP1B, MAPK14, MAPK8,
MAPKAPK3, MB, MDM2, MME, MMP3, MMP9, MT3, MTOR, MTPAP, MTRR, MYBPC3, MYL4, MYO6, NANS, NAT1, NAT2, NCF1, NFKB1, NMNAT2, NOS2, NOTCH1, NPC1L1, NPM1, NPR1, NRG1,
NRGN, NRIP1, OGG1, OPA1, OPRM1, ORAI1, PAH, PCSK9, PDCD1, PDF, PEPD, PF4, PGK1, PGR, PI3, PIEZO1, PIK3CA, PIK3CB, PML, POLB, POLR1A, POLR1C, POLR1D, POLR2A, POU5F1,
PRC1, PRKCA, PRKCG, PRNP, PRSS1, PTGES, QSOX1, RAB5A, RAD51, RAD52, RAP1A, RAP2A, RASSF5, RB1, RBP4, RBPJ, REL, RELA, RHO, RIMS2, ROCK1, RPA1, RPA2, RPN2, SCN4A,
SCN5A, SEC31A, SEL1L, SELL, SERPINA1, SFTPB, SIGLEC9, SLC15A1, SLC15A2, SLC20A1, SLC20A2, SLC22A2, SLC22A5, SLC29A4, SLC47A1, SLC4A1, SLC6A2, SLC7A5, SLCO1B1, SLCO1B3, SNCA, SND1, SOD1, SOX9, SPTA1,
SPTAN1, SPTBN1, STIM1, STK3, SULT1A1, SULT2A1, SUOX, SYK, SYVN1, TAC1, TBXA2R, TCAP, TCN1, TDG, TF, TFRC, THRA, THRB, TK1, TLR4, TMPRSS15, TNC, TNF, TNFSF18, TNNC1,
TNNI3, TP53, TPM2, TPSAB1, TREM1, TTR, TUBA1A, TUBB, UGDH, UGT1A10, UGT1A9, VAPB, VEGFA, VKORC1, VWF, XIAP
